Organism: Homo sapiens
Source: DisGeNET, all sources
Class: Congenital Abnormality

Score 0.1 to 0.3 (1):
PRKAR1A

Score below 0.1, mostly text-mined (30):
- POMC (proopiomelanocortin)
- PDE11A (phosphodiesterase 11A)
- APRT (adenine phosphoribosyltransferase)
- MFAP1 (microfibril associated protein 1)
- ADRA1A (adrenoceptor alpha 1A)
- ADRA2B (adrenoceptor alpha 2B)
- BLM (BLM RecQ like helicase)
- BRS3 (bombesin receptor subtype 3)
- CAMP (cathelicidin antimicrobial peptide)
- CTNNB1 (catenin beta 1)
- EDNRA (endothelin receptor type A)
- MTOR (mechanistic target of rapamycin kinase)
- GPR42 (G protein-coupled receptor 42)
- HSD17B1 (hydroxysteroid 17-beta dehydrogenase 1)
- IGF2 (insulin like growth factor 2)
- IGFBP2 (insulin like growth factor binding protein 2)
- LHCGR (luteinizing hormone/choriogonadotropin receptor)
- PRKAR1B (protein kinase cAMP-dependent type I regulatory subunit beta)
- SSTR4 (somatostatin receptor 4)
- STAR (steroidogenic acute regulatory protein)
- PDE8B (phosphodiesterase 8B)
- CCN5 (cellular communication network factor 5)
- LPAR2 (lysophosphatidic acid receptor 2)
- CXCR6 (C-X-C motif chemokine receptor 6)
- HSD17B7 (hydroxysteroid 17-beta dehydrogenase 7)
- ACKR3 (atypical chemokine receptor 3)
- DHRS11 (dehydrogenase/reductase 11)
- TPH2 (tryptophan hydroxylase 2)
- HSD17B13 (hydroxysteroid 17-beta dehydrogenase 13)
- MIRLET7B (microRNA let-7b)

Disease: Primary Pigmented Nodular Adrenal Dysplasia
UMLS: C4331029
